Set: mmu-miR-335-5p
Species: Mus musculus
Database: Enrichr library miRTarBase 2017
Set type: experimentally supported targets of a microRNA
Resource: http://mirtarbase.mbc.nctu.edu.tw/

Genes (13):
HLA-A, Ado, Prkaa2, Glyctk, Samhd1, Prpf4, Cr2, Rb1, Tcf4, Rhag, Tcaim, Ran, Iws1
